Supraventricular tachycardia
Homo sapiens, DisGeNET, all sources

UMLS: C0039240
Class: Disease or Syndrome

Score 0.3 or more (1):
- CACNA1D (calcium voltage-gated channel subunit alpha1 D)

Score 0.1 to 0.3 (27):
CACNA1C CACNA1S CACNA2D1 CACNB2 CALM2 JAK2 KCND3 KCNJ2 KCNJ8 LMNA PKP2 RYR1 SCN1B SCN2B SCN5A SCN10A SLMAP NAA10 KCNE3 HCN4 ABCC9 AKAP9 GPD1L KCNE5 RANGRF
TRPM4 SCN3B

Score below 0.1, mostly text-mined (22):
CALR, ACTB, SERPINC1, BCS1L, CHI3L1, CPB2, GJA1, IFNB1, IL6, MPI, MPL, MTHFR, NPPC, PROC, PROS1, PTPN11, CAP2, TNNI3K, FSD1, FSD1L, PRSS27, ZNF469
